regulation of epidermal cell division
Danio rerio, Gene Ontology annotations

Any process that modulates the frequency, rate or extent of the physical partitioning and separation of an epidermal cell into daughter cells. An epidermal cell is any of the cells that make up the epidermis.

Identifier: GO:0010482
Parent terms: is a regulation of cell division
Regulates: regulates epidermal cell division
Aspect: biological process
Evidence codes: IBA biological aspect of ancestor; IMP mutant phenotype

Genes annotated directly (3):
- kdf1a (keratinocyte differentiation factor 1a): involved in, IBA
- kdf1b (keratinocyte differentiation factor 1b): involved in, IBA
- piezo1 (piezo type mechanosensitive ion channel component 1 (Er blood group)): involved in, IMP PMID:28199303
